GO term: ciliary inversin compartment
Species: Bos taurus
Database: Gene Ontology annotations
Description: Proximal part of the ciliary shaft to which the inversin protein (also called Inv) specifically localizes. The inversin compartment appears to have a different protein composition than the rest of the cilium, although there is no structure that separates it form the distal part of the cilium.
Identifier: GO:0097543
Synonyms: cilial inversin compartment; cilium inversin compartment; flagellar inversin compartment; flagellum inversin compartment; Inv compartment of the cilium
Parent terms: is a cellular anatomical structure; part of cilium
Aspect: cellular component
Evidence codes: IBA biological aspect of ancestor; IEA electronic annotation

Genes annotated directly (2):
- NEK8 (NIMA related kinase 8): located in, IEA
- NPHP3 (nephrocystin 3): is active in, IBA | located in, IEA
